gonad migration variant WBPhenotype:0000690
Caenorhabditis elegans, WormEnrichr library RNAi Phenotypes WormBase 2018

Set type: genes associated with a phenotype

Genes (65):
cacn-1, rike-1, prp-8, rrsr-1, gut-2, spin-2, sec-5, syf-2, rps-13, prp-21, paa-1, F37C12.14, set-16, snr-4, fib-1, rpc-25, ncbp-2, pdha-1, prp-31, ser-3, wdr-5.1, dre-1, ten-1, tomm-40, gsk-3,
rnr-2, let-70, sqv-5, rbbp-5, rab-6.2, prp-4, homt-1, lit-1, exoc-8, prp-17, pigb-1, teg-4, eif-1, top-1, erfa-1, rpb-2, ttr-14, isy-1, npp-10, skr-1, fos-1, utx-1, yju-2, rbx-2, snrp-200,
prp-9, cul-1, rbmx-2, K09E4.1, rpl-19, rps-29, rpl-21, rbx-1, cdc-26, jmjd-3.1, nhr-67, sfa-1, lsm-7, nstp-4, ash-2
